Organism: Xenopus tropicalis
Source: Gene Ontology annotations
Aspect: biological process
Evidence codes: IBA biological aspect of ancestor; IEA electronic annotation

Genes annotated directly (3):
- clasp1 (cytoplasmic linker associated protein 1): involved in, IBA
- dnhd1 (dynein heavy chain domain 1): involved in, IBA
- nusap1 (nucleolar and spindle associated protein 1): acts upstream of or within, IEA | involved in, IBA

Further genes annotated to more specific terms (12):
- ankfn1 (ankyrin repeat and fibronectin type III domain containing 1)
- ankfn1l (ankyrin repeat and fibronectin type III domain containing 1 like)
- cdk5rap2 (CDK5 regulatory subunit associated protein 2)
- dctn1 (dynactin subunit 1)
- gpsm1 (G-protein signaling modulator 1)
- gpsm2 (G-protein signaling modulator 2)
- mapre1 (microtubule associated protein RP/EB family member 1)
- nde1 (nudE neurodevelopment protein 1)
- ndel1 (nudE neurodevelopment protein 1 like 1)
- numa1 (nuclear mitotic apparatus protein 1)
- pafah1b1 (platelet activating factor acetylhydrolase 1b regulatory subunit 1)
- spdl1 (spindle apparatus coiled-coil protein 1)

GO term: establishment of mitotic spindle localization
The cell cycle process in which the directed movement of the mitotic spindle to a specific location in the cell occurs.
Identifier: GO:0040001
Synonyms: establishment of mitotic spindle localisation; mitotic spindle positioning; mitotic spindle positioning or orientation; spindle positioning involved in mitotic cell cycle
Parent terms: is a establishment of spindle localization; is a microtubule cytoskeleton organization involved in mitosis
Child terms with annotated genes: establishment of mitotic spindle orientation (12)
